Compound: tiratricol
Species: Homo sapiens
Database: DrugCentral

Targets (5):
- THRA (thyroid hormone receptor alpha): pIC50 9.85; nuclear hormone receptor
- SLC10A1 (solute carrier family 10 member 1): pIC50 5.16; transporter
- AR (androgen receptor): pIC50 4.46; nuclear hormone receptor
- THRB (thyroid hormone receptor beta): pIC50 10.39; nuclear hormone receptor
- PCNA (proliferating cell nuclear antigen): pIC50 4.6; nuclear other
